GO term: ketohexokinase activity
Species: Canis lupus familiaris
Database: Gene Ontology annotations
Description: Catalysis of the reaction: ATP + D-fructose = ADP + D-fructose 1-phosphate.
Identifier: GO:0004454
Parent terms: is a phosphotransferase activity, alcohol group as acceptor; is a carbohydrate kinase activity
Aspect: molecular function
Evidence codes: IEA electronic annotation

Genes annotated directly (1):
- KHK (ketohexokinase): enables, IEA
